# Cowpox virus CPXV167 protein (gene: CPXV167 CDS)

Organism: Homo sapiens
Source: Enrichr library Virus-Host PPI P-HIPSTer 2020
Set type: human proteins that interact, or are predicted to interact, with a virus or viral protein
Resource: http://phipster.org/

Genes (27):
- ABCB1 (ATP binding cassette subfamily B member 1)
- ABCB11 (ATP binding cassette subfamily B member 11)
- ABCB4 (ATP binding cassette subfamily B member 4)
- ABCB5 (ATP binding cassette subfamily B member 5)
- ABCB8 (ATP binding cassette subfamily B member 8)
- ABCC5 (ATP binding cassette subfamily C member 5)
- ABCC8 (ATP binding cassette subfamily C member 8)
- ATM (ATM serine/threonine kinase)
- BRCA1 (BRCA1 DNA repair associated)
- CFTR (CF transmembrane conductance regulator)
- GRB2 (growth factor receptor bound protein 2)
- MSH2 (mutS homolog 2)
- PSMD4 (proteasome 26S subunit ubiquitin receptor, non-ATPase 4)
- SFN (stratifin)
- SRC (SRC proto-oncogene, non-receptor tyrosine kinase)
- STAT1 (signal transducer and activator of transcription 1)
- STAT3 (signal transducer and activator of transcription 3)
- TAP1 (transporter 1, ATP binding cassette subfamily B member)
- TAP2 (transporter 2, ATP binding cassette subfamily B member)
- TK1 (thymidine kinase 1)
- VCP (valosin containing protein)
- YWHAB (tyrosine 3-monooxygenase/tryptophan 5-monooxygenase activation protein beta)
- YWHAE (tyrosine 3-monooxygenase/tryptophan 5-monooxygenase activation protein epsilon)
- YWHAG (tyrosine 3-monooxygenase/tryptophan 5-monooxygenase activation protein gamma)
- YWHAH (tyrosine 3-monooxygenase/tryptophan 5-monooxygenase activation protein eta)
- YWHAQ (tyrosine 3-monooxygenase/tryptophan 5-monooxygenase activation protein theta)
- YWHAZ (tyrosine 3-monooxygenase/tryptophan 5-monooxygenase activation protein zeta)
